Organism: Homo sapiens
Source: ChEA3, GTEx co-expression library
Content: the 300 genes whose expression follows the factor's most closely across GTEx samples

Co-expressed genes (300):
ESRP1, IRF6, PROM2, KDF1, CWH43, JUP, PKP3, ARHGEF5, KLK11, RAB25, NECTIN4, LAD1, SACK1H, KLF5, GPR87, BNIPL, TRIM29, EVPL, TFAP2A, CAPNS2, TP63, SPINT1, SDR42E1, CARD14, ZNF750,
SH2D3A, VAV3, CBLC, CCDC120, TMEM79, CDC42BPG, TFAP2C, SACK1C, IQANK1, SACK1B, C6orf132, SDC1, ESRP2, IL20RB, ALDH3B2, DSC3, IGSF3, GJB5, CERS3, PERP, SACK1F, NIPAL1, EPHB3, GRHL1, RDH13,
RAPGEFL1, ARHGEF19, PLEKHN1, OVOL2, CDCP1, CHMP4C, STAP2, PKP1, GGT6, SERPINB5, RARG, PARD6G, PPP1R13L, PGLYRP3, TACSTD2, RHOV, TMEM254, SACK1G, CAMSAP3, LYPD3, EPHX3, IL36R, TUFT1, GLTP, ADGRF4,
CELSR1, DSP, MIR205HG, PTK6, SGPL1, GJB3, NECTIN1, RAB38, RAB27B, SLC39A2, CDH1, GRB7, TINCR, MAL2, LARGE2, CXADR, VANGL2, MYCL, CRB3, EFNA4, INAVA, FOXN1, SULT2B1, DAPL1, C19orf33,
IL20RA, CAPN1, REEP4, SPINT1-AS1, NHSL3, DEGS2, HES2, TMPRSS13, STK24, COL17A1, IRX4, SPPL3, SCEL, ERBB2, RDH12, COL7A1, MAPK13, CTNNBIP1, NCCRP1, PLA2G4F, ZDHHC5, KLC3, SYTL1, RASSF10, ARHGEF35,
GSDMC, TLCD3A, ZNF440, RCC2, TP53AIP1, ZBTB7C, TMEM134, TMEM184A, PHLDB3, SEMA3F, BICD2, EXPH5, HNRNPA1P33, PGAP2, IL18, KRT80, KRT5, CTNND1, WNT7B, PTPRF, SBSN, KLK8, LY6D, RELCH, ELMO3,
KLF3, RPS6KB2, MARK2, POF1B, PGLYRP4, FAM135A, KLK7, TET3, NIPAL2, LINC00640, PRRG2, GRHL3, ETV3, SDR9C7, CASZ1, ZBTB7B, EPHA1, SDR16C5, CLCA2, IPPK, DLK2, TGM5, ALS2CL, ANKRD35, CYP4F22,
BAIAP2, SLC35F2, C1orf116, RHBDL2, IL17RE, EPS8L1, RBBP8NL, NIPAL4, RAB11A, HOPX, SLURP1, VAMP8, AP1M2, RNF43, SFN, RNF39, MYO5B, LINC02560, GTF3C1, TNS4, MLIP-IT1, POU2F3, SCRIB, ACVR1B, EFNA3,
SPTSSB, LTB4R2, EIF6, ABCA12, ADGRF2P, LGALS7, EPN3, CRYBG1, IFFO2, TPRG1, DMKN, CD164L2, IRX3, AQP3, DSG1, CRYBG2, HS3ST6, CPA4, FAM110A, KRT15, EDDM13, IL36RN, CDS1, SYT8, DGKA,
FERMT1, GAN, ACER1, C3orf52, RIPK4, GATA3, ATP6V1C2, TMEM154, MPZL3, ZNF57, SLC61A1, SOX15, PLA2G3, TOP6BL, LIPM, KCNK7, CLDN1, LINC00885, HR, MINK1, NMU, ACBD3-AS1, OR7E91P, NKPD1, TMEM40,
EPS8L2, BICDL2, SLC10A6, NTF4, PRRG4, LTB4R, SH3GL1, WNT4, KRTDAP, EDARADD, SLC12A9-AS1, GPR157, DEGS1, MAP3K1, LYPD6B, RNF225, JMJD7, TTC22, PLA2G4E, SP6, AHNAK2, PLD2, ACVR2A, SPTLC3, CENPP,
APRT, GIPC1, CLTB, TCHP, LY6G6C, AADACL2, TMEM45A, WFDC5, PPL, KRT1, KRT10, BPIFC, LRBA, DUOXA1, LINC00958, ABTB3, ARHGAP32, STX19, CD1A, F11R, OR2A7, PIGN, EHF, VPS36, CA12

Transcription factor: GRHL2 (grainyhead like transcription factor 2)
